Organism: Mus musculus
Source: Mouse Genome Informatics, Mammalian Phenotype annotations of single-gene genotypes

Genes whose perturbation gives this phenotype (2):
- Cryab (crystallin, alpha B): Cryab<tm1.1Ady>/Cryab<tm1.1Ady> PMID:23872361
- Ccpg1 (cell cycle progression 1): Ccpg1<tm1a(EUCOMM)Hmgu>/Ccpg1<tm1a(EUCOMM)Hmgu> PMID:29290589

Phenotype: abnormal reticulophagy
any anomaly in the selective autohagy process in which parts of the endoplasmic reticulum are loaded into autophagosomes, delivered to the vacuole, and degraded in response to changing cellular conditions
Identifier: MP:0030938
Synonyms: abnormal autophagy of the endoplasmic reticulum; abnormal autophagy of the ER; abnormal ER-phagy
Parent terms: is a abnormal autophagy
